Gene set: Ventricular septal defect
Species: Homo sapiens
Database: Enrichr library Jensen DISEASES
Set type: genes associated with a disease
Resource: http://diseases.jensenlab.org/

Genes (15):
- UBTD2 (ubiquitin domain containing 2)
- UNCX (UNC homeobox)
- SLC35B2 (solute carrier family 35 member B2)
- LZTR1 (leucine zipper like post translational regulator 1)
- ADO (2-aminoethanethiol dioxygenase)
- COX16 (cytochrome c oxidase assembly factor COX16)
- CLTCL1 (clathrin heavy chain like 1)
- DEFB134 (defensin beta 134)
- PLEKHD1 (pleckstrin homology and coiled-coil domain containing D1)
- DEFB135 (defensin beta 135)
- CA5B (carbonic anhydrase 5B)
- LIMS1 (LIM zinc finger domain containing 1)
- EXD2 (exonuclease 3'-5' domain containing 2)
- TOP3B (DNA topoisomerase III beta)
- ZNF74 (zinc finger protein 74)
